Gene list: GOBP_REGULATION_OF_PROTEIN_LOCALIZATION_TO_MITOCHONDRION
Species: Mus musculus
Database: MSigDB 2026.2.Mm, GO biological process
Description: regulation of protein localization to mitochondrion
Exact source: GO:1903747

Members (27):
- 4930550C14Rik (RIKEN cDNA 4930550C14 gene)
- Adcy10 (adenylate cyclase 10)
- Atp5if1 (ATP synthase inhibitory factor subunit 1)
- Bag3 (BCL2-associated athanogene 3)
- Bag4 (BCL2-associated athanogene 4)
- Bbc3 (BCL2 binding component 3)
- Bnip3l (BCL2/adenovirus E1B interacting protein 3-like)
- Cdkn2a (cyclin dependent kinase inhibitor 2A)
- Dnaja1 (DnaJ heat shock protein family (Hsp40) member A1)
- Fbxw7 (F-box and WD-40 domain protein 7)
- Gsk3a (glycogen synthase kinase 3 alpha)
- Hspa1l (heat shock protein 1-like)
- Hsph1 (heat shock 105kDa/110kDa protein 1)
- Lrrk2 (leucine-rich repeat kinase 2)
- Mapt (microtubule-associated protein tau)
- Nol3 (nucleolar protein 3 (apoptosis repressor with CARD domain))
- Parl (presenilin associated, rhomboid-like)
- Pink1 (PTEN induced putative kinase 1)
- Pmaip1 (phorbol-12-myristate-13-acetate-induced protein 1)
- Prkaa1 (protein kinase, AMP-activated, alpha 1 catalytic subunit)
- Ptpn5 (protein tyrosine phosphatase, non-receptor type 5)
- Sh3glb1 (SH3-domain GRB2-like B1 (endophilin))
- Siah3 (siah E3 ubiquitin protein ligase family member 3)
- Sirt4 (sirtuin 4)
- Srebf1 (sterol regulatory element binding transcription factor 1)
- Tomm7 (translocase of outer mitochondrial membrane 7)
- Tomm70a (translocase of outer mitochondrial membrane 70A)
